Gene set: Hyperalphalipoproteinemia
Species: Homo sapiens
Database: Harmonizome dataset DisGeNET Gene-Disease Associations
Description: An elevated concentration of high-density lipoprotein cholesterol (HDL) in the blood. (Human Phenotype Ontology, HP_0012184)
Link: https://www.disgenet.org/browser/0/1/0/C1868414
Set type: disease
Association: gene-disease associations curated from genetic association studies
Measurement: genetic association by data aggregation from genome-wide association and other genetic association studies

Genes (8):
- APOA1 (apolipoprotein A1)
- APOA2 (apolipoprotein A2)
- APOA4 (apolipoprotein A4)
- APOB (apolipoprotein B)
- APOE (apolipoprotein E)
- CETP (cholesteryl ester transfer protein)
- NAT10 (N-acetyltransferase 10)
- PLTP (phospholipid transfer protein)
